Organism: Homo sapiens
Source: Harmonizome dataset TISSUES Curated Tissue Protein Expression Evidence Scores (part 2 of 2)
Set type: tissue
Association: protein-tissue associations by integrating evidence from manual literature curation
Measurement: association by literature curation

Genes, continued:
BOLA2B CYP21A2 ADRB2 DNAJA1 GFPT1 PPIA POLA2 PIAS2 DHX36 KIF2A CDK2 CSRP1 ELOA IL4 PDCD5 UBR2 KIR2DL2 IL33R DAZAP2 EIF2S1 CCL23 GAS7 UCKL1 LILRB1 RAB1A
PLOD2 PRPF6 RAB11FIP5 FHL2 COXFA4L3 XRCC6 AP1AR FLT4 PLXND1 APLP1 FAT2 SCAP SGPL1 ATP6V1E1 MGA KDM5A TLR5 MRPS7 MBL2 NR4A2 ZMYM5 STRAP SLC23A2 VPS9D1 SEMA7A
TCF20 PRKCB JAKMIP2 PRR12 SERF2 SSBP2 RANBP3 ADH5 TFPI PARP9 TIAM1 MEFV ICAM2 DDI2 H3C12 GSR IGFBP6 C6 ELOC PRPSAP2 KHSRP TOR1AIP1 DNAJC9 WWOX CD14
TGFB1 PTPRF RARG CDC25B BOLA2 FAP NLRP3 TRAF5 RBBP4 KDM5D RALGPS2 MMRN1 PRPF19 PAGR1 CEP70 ZNF713 TBC1D5 BHLHE40 OTUD5 PPP1CB TNC HCFC1 SPCS1 ID3 GGT1
RIPOR2 PRP4K SKIC2 HYOU1 GPX3 NUP133 WARS1 TXN MIOS MT1E TCFL5 DCLRE1C MINPP1 CD47 CERT1 TXNL4A VIPR2 CNIH4 HP1BP3 GCN1 SLC26A6 TMEM63A AKAP11 HSDL1 BRIP1
TNXB AFF2 QSOX1 SMC3 SESN1 ATP5ME SBF1 PDCD11 CNTN6 LAT SEPTIN5 H4C14 ROBO3 VIPAS39 DSTYK ATG3 TPCN2 LILRA3 SMN1 PRNP CTDSP2 DHCR7 LIG3 MLLT10 CYP11B1
AXIN1 CFHR1 GPX7 HEG1 RNF166 GRK6 RRP1B ALG5 POMP DCP1A CLEC10A TMSB15A XCL2 MAP3K2 PEX19 PROC TRIM10 ZMPSTE24 HERC4 FAM114A2 MRPS6 PSMB8 CD300LD PNISR DDX27
TRIM24 PON1 E2F6 RGS14 SLK ROBO4 CHI3L1 TDP1 USP47 LASP1 RALA LSM3 TRIM40 PDLIM2 SIPA1L1 CLEC17A RNASE4 CYP1A1 NR3C1 PRKDC ACAA1 CIAO1 UBN1 CDT1 SVIL
FCGR1A MED24 ARHGAP39 RFTN1 PGRMC2 NPR1 MADD USP42 ABCC1 PTPRZ1 GLA PDPK1 NUMA1 STXBP3 BANK1 BCL3 ORM1 HEATR6 ACADVL BTN2A1 ARSK MS4A3 TRAF3 MTA2 NTF3
AKT1S1 ZFYVE16 PSMD5 CHAT RCSD1 SELP ABHD17AP1 UNC13D ZDHHC17 SYTL4 SAMHD1 RFC1 SSBP1 PRAG1 APOC3 IPO9 NDUFAB1 CLEC2A JAKMIP1 AHCY FUNDC1 CLEC4D CYBRD1 FGL2 CEP162
MANF OSTC PCBP2 DDX10 VRK3 ZBTB20 H2BC5 TUBA4A VSIR IFNA17 ITK PNRC2 CTSA ADRA2A ADD2 PIAS4 MYH10 YTHDC2 PPP1R15A MIF4GD ROCK1 MDP1 PTPN11 UNC50 CNOT4
ZFAND5 MTUS1 ARHGAP11A SOD3 CASP3 TNRC6A CARMIL1 PURA ICMT MPO MTMR3 PTGDS DDX51 AHCTF1 ZNF22 HNRNPM SMARCD3 APBB2 POP5 MAP7D1 SF3B1 GSK3B RABGAP1 MKRN2 RASA3
PRKCD IGHA2 LCP2 SYMPK C4BPB IL27RA EMP1 RANGAP1 PCF11 HTR2A EXOC4 SLC2A1 H2BC21 LEMD3 PDHA1 RPRD1B CPA6 HLA-DRB3 EXOSC2 TMOD3 RPS2 UTP18 CEBPG CLASP2 ZNF385A
SYNE2 PTPRA NEDD9 MMP8 RIOK2 ABLIM3 ZNF652 AICDA ATP1B1 PARP3 GPHRA TMEM60 DEFB1 CXCL2 SETX NKTR SYK CSF1 FBXW9 GBP5 KANK1 PUDP TTR RIOK1 ZNF496
TSC22D1 RNF181 HNRNPK PURB STT3B MORC2 BST1 CYLD TCF3 NT5E PRDX2 MAP4K3 LCP1 MPHOSPH8 KIR2DS4 ZNF326 FRMD4B RPL22L1 NIF3L1 FKBP10 BZW2 SAE1 CENPC CUX2 KCNH2
VCL NASP USP8 STK26 SENP7 WAC CNTNAP2 SNORA25 CKLF HYAL1 HSPA9 SEC31A KDM2B ITIH2 TUBB6 PRAM1 ADCY6 HNRNPU RALGAPB NEDD4 FSTL1 FLVCR2 FBXL20 MRPL16 SLC16A5
BBX NBN TRAF1 GSK3A FASN BRF1 PUM2 POLDIP3 ESYT2 HK2 SLC39A14 SIPA1L2 NFATC1 SLC39A11 SLC16A6 HAMP NUCLEOLIN DGLUCY HMBOX1 PWP2 KMT5C INF2 PLSCR3 CALU NDC1
ERBIN VWA8 IHH CHMP4A CDC5L ICAM3 NFIL3 KLHL6 TPRG1L MAGEA1 CLINT1 ECH1 INCENP ZNF43 TP53 DDX20 MCM4 NRBF2 ECM1 UBB LILRA1 ITIH4 ARHGAP9 TRIP10 CABLES2
RABL6 ZNF687 CHD8 MPHOSPH9 RNF20 HRG RPSA SMARCC2 AP2A1 ICE1 NIN SYNJ2 PIAS1 PJA2 TMEM26 CCL4L1 UTY DVL2 ADGRL4 E2F3 RSU1 ARPC1A ZNF446 FAM171A2 TFEC
SORD SAFB2 DOK4 HCLS1 AP3B2 HEXD NT5C SNX17 DNAJA2 EMC1 PLEK NDUFV3 IL31 ABRAXAS1 TSEN54 FUBP3 P2RY10 CD1D IL17RA FOXP1 DDX21 MORF4 RPS19BP1 CD244 CCNT2
CARD11 RPL27 IVD PKN2 CCL3L1 OLFM1 GPD1 IFI16 ZC3H7A RBM8A RBM3 PAXBP1 DDB2 ECT2 ZDHHC8 SYNRG BCL2L11 GLCCI1 GAA ENPP1 ELF1 FCER1G GZMB PDGFRA IL1RAP
RAB6A MRPS16 SIGMAR1 H3-3B L1CAM SLA MIS18A RPS6KC1 VSTM1 BZW1 IGSF8 JUP TRIP12 KRI1 UMPS PRRC2A FEN1 SEMA4B CASP7 CXCL3 RIN3 SLAMF1 SCARB1 RHPN1 CUX1
MAGOHB STK10 CEP43 NCOR2 ANP32A CAPN8 ALDH6A1 BCL7A MRPL32 DIS3 HECTD4 SHKBP1 WBP1 TFAM FGFR1 UBE2E2 HAUS5 C1QA DPP4 ABI1 CXCL5 FCGBP USP15 NXT2 ITGAX
ATRN RAP1GAP2 MBTPS1 BPIFB6 MKNK1 CYTIP P2RY2 NDUFB1 UPF3B PROS1 MEGF8 FOXD3 SPTBN1 CALM2 BSG WBP11 TP53RK GJB2 GPR132 MAGEA2B BRCA1 ZBTB3 CNR2 XRN2 PPP4R2
CCT4 MED12 CNTN3 ADAM19 TADA2A MRPL19 GGA1 ACACA PSIP1 SOCS2 FOXK2 ADGRE5 NDUFS5 TSFM OSGEP VAMP4 GATAD2B MED14 LY86 CAP1 SSBP4 TRAPPC4 YEATS2 GTF3C5 NR2C2
CTBP2 ZNF536 CDCA8 CDCA2 EFNA4 PLD4 UVRAG RSPO4 HSPA8 USP5 GIMAP4 PI4KAP2 ZNF701 UBAC2 SPATS2 DTL DCSTAMP BCR ACAD9 MFSD6 F8A1 TRAC ABRAXAS2 DENND4A GTPBP1
CCNY PHTF1 ORMDL1 MRPL27 PAK4 TNFRSF1A NRP1 TDRD3 FKBP5 TRNT1 ABCC4 RIC1 PTCRA GALNT5 TMF1 ARHGEF16 PACC1 KLRC1 CHERP CCDC28B RALY GIMAP1 MATK TIMM50 AURKA
MT1H CDK7 LDLR UXT IRS2 BIN1 IFNL2 MTCP1 CBX8 NPHP3 RPL17 RCC2 FANCI RPS5 LITAF SHBG FUT7 RPP30 HIRIP3 HSD17B4 RHCE EEF1E1 NARS1 EIF3D FARSA
TKT CRAMP1 ING5 RALGAPA1 SEZ6L2 OFD1 BRD7 CDKN2D ARFIP1 CCNYL1 INO80 PSME3 SMS TIMP1 PPP1R18 RNF168 FMNL1 SMARCD1 MED13 NTRK2 GNA11 FERMT3 TNNT2 NDUFS3 POLR3E
APC SPTAN1 TAC1 FANCD2 IKBKE WBP1L APEX2 PANK4 CNTN4 CASP10 PXK ATP5MK TTLL12 PLXNA1 EAPP PRKAB2 SETBP1 MYNN MYSM1 PLAC8 WDR33 KLK3 SLURP1 MYO5A LTA4H
FAF1 CMC4 MDN1 CAPNS1 KAT7 C1orf35 MIGA2 NXF1 HTATSF1 TXK TMCC1 TACC1 DALRD3 GCSAM ADRA1A P2RX1 STAG2 FNBP4 HTR3A ATP7A CCL5 UBE2O FLNC MAP3K12 WTAP
MOCS2 IP6K2 DHX34 CEP250 UBQLN2 CEP89 SNRNP200 WIPF1 CIAO2B TENM4 STARD3NL HGF TIA1 IFT140 SSR1 PRRC1 STIP1 DOT1L NCOA5 RSL24D1 COG5 MTM1 ACIN1 SMARCD2 TAF3
PHACTR4 ARID4A GNL1 CCR3 DPEP2 RFFL PIGP CDC27 MBP GRSF1 NCOA7 AKR1B1 DOCK4 AIDA PRR11 MAP2K2 ROCK2 CYB5R3 CCR4 EIF3G NFATC2 DLX4 CD5 H3C10 EPB42
LY6G6D UBR4 TBC1D2B IRF2BP2 SULT1A4 RAB8B WDR44 CDV3 RAD21 MCRS1 BCAR3 MAPT OTUB1 GUSB TBCB POLM GYPA GCFC2 OGN OCIAD1 CD19 ATP5IF1 TMX2 RPLP2 MFAP1
FAM234B TOM1L1 TNRC18 PHF8 RAB27B SIRT1 MLLT3 SERPINA1 VIRMA MICAL1 MYL4 CERS2 SLC35A2 ATP5F1B LEF1 PTK2 INTS1 URB1 LMO1 ZNF232 SLC4A1AP LDB1 CCAR2 EMD MAP1A
CD207 MRTFA SHCBP1 RTCB CASC3 RBM4 SMNDC1 CMTM8 CD300E VDR DNTTIP1 C8A PPP1R2 GOLGA5 FCER2 TF PMPCB DEFB119 COLQ ATAD5 CDK6 ARHGDIB MAF1 TMEM87A SMTN
ETS1 GP9 VPS29 R3HDM2 RPP38 MUS81 CEP72 ZHX3 MED25 TTLL4 BCL11A USP39 SAC3D1 PTPN18 APOBEC1 STX4 TRIM26 NRAS SH2D1B SRPK1 TICRR CREB1 AASDHPPT DENND1A EIF3J
SSX2IP SARNP NONO NUP107 MAPK6 ACTN1 CD96 PHIP BMX RAB3GAP2 AP3B1 PPFIBP1 AGAP2 PPP3CC ITGB3BP ANPEP KIRREL1 DOCK11 TBC1D10A PPP1R11 SEC16A PIAS3 HECA DMTN CHMP3
NOC2L RPL36 ARVCF NCBP2 CMTM6 ZBTB7A C1S DTD1 KLF11 MRPL4 IGF2R RNASEH2C SEMG1 CARD19 CLEC4E PTN PTPMT1 SNX29 STXBP6 ZC3H18 FOXM1 ALYREF ZDHHC4 DUSP2 EIF4EBP2
C1GALT1C1 JAM2 IKZF1 PAK2 CRIPT TAF7 IGHA1 ZNF777 H4C6 SLC29A1 CIC CD93 AP2B1 UBAP2 GIGYF2 SNX2 VOPP1 MALT1 ZFYVE19 SIX6 KMT2B MAPK14 OS9 SMAP1 SP3
NR1D2 SASH3 EIF3M NEK2 TMEM216 CD300LB GOLGB1 CD99L2 APOD SUGT1 CASS4 NFIX TBC1D15 ZCCHC17 EIF3A THUMPD1 APOH FOXN3 DYNC1H1 TMEM59 MAP9 IL1R1 ZC3H11A ADD1 ACAN
MTSS1 SKA3 KIAA0586 TUBB1 EIF2B5 TLN1 MBD2 P2RX7 SPRY2 DIP2A YAP1 LGALS1 ZFP69B PROM2 LRCH3 GOSR1 CNTN1 DCP2 GPSM2 LUC7L RPF1 BCAS3 OXA1L ETV7 TMPO
TNFRSF18 STMN1 SOCS3 MRPL48 IL18BP BORA ARHGDIA EP300 TNFSF13B NCOR1 OGFR CPEB4 ULBP1 ITGB7 MATR3 HSPB1 HLA-C NF1 NPR2 ATL2 AAGAB DRAP1 GHRL SLC18A2 HSPG2
CNDP1 STAT5B AZGP1 EPB41L2 OSBPL3 LRFN1 NLRP12 FUT4 EME1 MSX1 CD3D SPINT3 LYN ELMO1 ZC3H4 PIP4P2 A1BG ABLIM1 CMC2 ABCA10 ZC3HAV1 FCHO1 WDHD1 MAN2A1 TRMT11
TMEM131L SKAP2 CAPN7 NDUFA9 UBE3D PYGL ARHGEF39 CHD4 GYS1 FUS CTDSPL2 ARHGAP25 TRIM13 F12 FAM133B NRM NRTN RHBDL1 ATP1A1 FHOD1 CASP8AP2 CPSF7 IFNAR1 LAMA2 RHOA
SLAMF6 FLI1 HBS1L TAF9B F13A1 RFXAP ZNF521 TIMMDC1 NIBAN1 NSD3 ARPC2 BCOR JKAMP FAM76B SLAIN2 ENC1 SLC46A2 STK4 HMGA1 CCDC86 U2SURP SLC25A11 PDS5A LARP1B TRAM1
ICAM5 CSNK2A1 TUSC2 MST1 DYNC1LI1 SNIP1 WRNIP1 NDUFA11 CCNA1 IBTK DDTL RAD23B SNRPA AFM CD8B PTK2B DDAH2 PARD3 FAHD2A ATP10D VASN SYDE2 TERF2IP CES4A HDGF
ATP2B4 CYB5A CHIT1 TRAT1 TAF1 TAF9 MAPK1 ATXN7 IWS1 EIF6 SMIM24 SLC4A7 CYSLTR1 MRPS23 DNPH1 CD300LF MCM7 CYB5R1 TBCA NMD3 SERBP1 LIMD1 HSH2D PSMD2 ANTXR1
MTSS2 EEF1G ADGRG6 BIRC5 LYPLA1 MAGED1 MDH1 IL22 PDCL3 SLC7A5 KLC4 UGGT2 CD2AP TCIRG1 INSR AP3M1 GEM WEE1 MAL TGFBR3 HSD17B11 TOMM70 MAST3 ALOX12B MAGED2
ACTG1 RBM39 ZNF785 PRPS1 KHDC4 ACOT13 NUP88 VAPA RPL4 ANAPC1 PPP2R5E SLC49A3 PGM3 SHC1 NDUFB8 VPS13D UBTD2 PRRC2C PTPRC NAA38 POU3F2 KIF2C SSRP1 AKAP1 SRRM1
KNL1 EHD3 NELFA EIF4G2 ARFGAP2 DUSP7 SFR1 CTSK BAG6 SPPL3 CD84 GMEB2 G6PD DYNLRB1 INPP5F NTMT1 CACNA1I ENPEP SMARCE1 RAP1GDS1 HDAC10 XPR1 OSBPL8 GSTP1 MIA3
JUNB MMRN2 PRKAB1 MAGEA2 FOLR1 PEBP1 XPC ALDH5A1 SMARCAD1 TPM4 HMGN1 SIGLEC7 PRKCA TFIP11 NISCH PIK3R2 CD151 SELENOH ARPC3 EHD1 ODF2 C1RL IL16 FKBP1A ATP5MJ
NUFIP2 PACSIN3 MAP4K1 RERE JCHAIN GSTK1 KTI12 GAB2 LECT2 ING4 GP1BA AKNA GAPDH C1QC DAXX LTV1 FASTK EEF1A1 PEAR1 AKAP8L AAK1 KANSL1 TEC SLC7A7 MKI67
HAVCR2 CTNNA1 ATP11C HAUS6 UGT1A1 COX6B1 EEF2K JAM3 TRIO KPNA2 SP110 MTMR9 ERI1 PRKACA CIT PFKFB2 ATXN7L3 ARHGAP15 CDCA3 CD3G CR2 PALLD PTPRK AEBP2 PPP6R1
ITGB3 USF2 EPX OSCAR HDGFL3 DDX46 PML DEFB127 CHMP5 IPO5 RBM7 PCCB METTL3 ATXN2L KLF6 SCML2 RAET1G IL1B CEP57 ABL1 BST2 NCOA3 EVI2B ATF2 CYFIP1
PPP1R12C RPL7A TBC1D1 PGS1 CCT5 PNN ATF1 ADNP BNIP2 FOSL1 CIAPIN1 TNRC6C UBQLN1 NOL9 RPS6KA3 KLC3 LYPLAL1 CYP4F2 CCT3 PRKAR1A IFI35 SELPLG OAS3 ARAF C8G
CCKBR CAPZA2 GORASP1 PPIL4 BUB1 NADK IRS1 PPAN-P2RY11 ZEB1 PF4 ZBTB32 IFNA1 BCL10 SRC RBBP6 DIP2B MS4A7 PI16 SORBS3 TLE1 CMPK1 VCP PALM MRPS24 TXNRD1
ASB6 OLFML3 ANXA6 ALPL FGF16 MYD88 DCPS KAT6A TCEA1 H3C6 RANBP2 RBM14 SUDS3 UTP14A NIFK TANC2 UPF1 FAS CALM3 PDE4A PPP1R14A TMEM14C TIMM21 BAD PDS5B
RB1CC1 LMAN1 NEK7 CYP2S1 FN1 CLASP1 MAP3K8 SC5D ATG4B MYCBP ZNF292 ARRB1 OSTM1 KMT2A PCNT EMILIN2 NOLC1 MTHFD1 GAL ZNF462 SCFD1 NCR2 ANAPC4 CHUK PRMT6
RMDN3 H3-3A MMGT1 CNPPD1 H4C3 PKM ENGASE USO1 CYBB CDH5 ITGA5 ATP2A2 THEMIS2 MTCL1 GTF2B NCAPH2 MDH2 BTK PIK3C2B HLTF ALAS2 TNS1 CAMK4 GSC NOP16
COA8 KIT GTF3C3 BAG1 DNAAF2 ASF1A MITF FGFR4 TET1 IQGAP2 ENAH STX6 GSTM4 DDX24 CFI TNNC1 FKBP15 SLC24A1 ABHD16A STUB1 IFT81 HOMEZ ARPC5 BAK1 PTPRCAP
SHH H3C15 FGD3 TFPT ETF1 IL5RA JPT1 DNASE1L1 CDK13 CFH UBE2J1 PARP1 BCCIP CFB REV1 PDCD4 TCL1A MIA2 CER1 IER2 ACTR3B APOBR NPTN RAB3IP ACSS2
PUS7 SLC38A2 GTF3C1 FLNA ZCCHC8 AHSA1 NBAS MAP3K5 HBA1 FCGR3B SLC14A1 CD2BP2 SNX3 SURF2 ALG9 POU2F1 SMAD2 DOK1 NHERF1 ABCA9 ZNF395 LRR1 EFCAB11 WDR70 CAT
PRTN3 C9orf78 ABCB9 GP1BB PDZD8 SERPINB6 TMEM179B PBX3 NUMB CDCA7L SEPTIN1 DERL2 RNF34 IL23R SMARCA5 PIK3C2A FUNDC2 SNORD118 PHF21A PPM1M UBA7 CKAP2 KRT19 TCN1 TCF19
RPS6KB2 BRD2 LCAT CLSTN3 BIRC2 KPNA1 CCNL1 FCRLA CDC50A PHGDH C4A ARHGAP6 PCSK1N PKN1 NSD2 PA2G4 SPARCL1 BTD PXN NCAPH MAP3K20 VPS13C RFX5 CEP78 ANKRD17
NUP205 ABCF1 NAPA SLC25A6 PPP1CA RNASE2 RNF6 PDE3A MLKL MAT2B PPP6R3 AGTR1 CAPN2 LRRFIP1 AMPD2 RRP12 ARSA PIKFYVE APEH TRPC6 HBA2 PACS1 RIPK1 PPME1 WDR55
CEP170B TMEM106A PHF6 TNRC6B PPM1G APEX1 PLXNB2 NOA1 LAMTOR2 CAMSAP2 PPM1A TMEM40 RNF208 AGFG1 FARSB VPS35 HASPIN SLAMF8 TAF4 HBD XPNPEP1 CST3 HSP90AA1 SCD CST7
KIF23 MEPCE NFKBIA OAS2 PRKX IDO1 MRE11 SWAP70 TJP3 HLA-DOB CES1 PPHLN1 COPZ2 LUC7L3 CBFA2T2 TXLNA DYNC1I2 BAZ1A ERCC6L BRWD1 LUC7L2 RRN3 TMED1 CLCN6 MERTK
ZNF180 CD40 CACNA2D4 GRIPAP1 S100A6 CSTPP1 RBM12 RTN4 KIAA0513 CDH13 ASPM JUND MPP1 CRKL NFKBIZ NOMO2 SV2A CCT8 CPN2 DDT SMC4 XKR8 DNAJC1 EHBP1L1 HLA-DQB3
TWF1 IRF2BPL RPL37 ATP6V1H CTSG MARCO CAMK1 RNF130 GOLM2 SRP19 LARP4B FPGS SLAMF7 HDAC9 FAAH TXNDC9 HLX EPHX2 SLC12A4 PPIF INPP5D VAMP5 MMACHC TUBGCP3 RBM15
DKK3 PTPRB NDUFB2 CARD8 MYDGF ARHGEF6 FGFR2 ZRANB2 ZNF106 EIF1B BCHE CLIC1 CCL4L2 MAP7D3 SIGLEC14 MRPS28 LRP8 ALB EGR3 IL18 STRIP1 ITGB1 ZC3H14 BTLA TMX1
LARP4 RAP1GAP SH3KBP1 LNPEP RPS11 ITIH3 E2F1 MDGA1 ZNF600 IRF2 P2RY1 IGHG3 ERLIN1 MPP2 AASDH ACKR1 RBMS2 TCF7 JTB HDAC4 ICOS SRP68 CISD1 GPI PANK2
NOP2 H3C14 LY6G6F ACSL1 CORO7 CDX2 SH2D2A ASB2 RAF1 FBXO44 IGHM CX3CL1 PTPRG RPTOR TAB1 IGFBP5 RARS1 COG4 PDIA3 LNPK PIP4P1 SMG1 ARMC10 MAP3K7 RIF1
ZNF593 ZC3HC1 CNNM3 NAP1L4 WRN STX5 HNRNPA1 KTN1 VPS4B AQP3 DENND4C CD226 DEF6 ANKRD11 UTRN LPAR3 IGF2BP3 HIPK1 BTN3A2 PCSK7 ERO1B METTL2B IDS LIPE ELF4
GPR65 ADAMDEC1 NUP62 EIF2A FRYL TSLIG2 CLIP1 TC2N USP11 BCAN PSMC1 APOE NDFIP2 IL10 IPO7 CCT2 FCGR1BP B4GALT2 SETMAR PIGR POSTN SIK2 SEC23A ZC3H15 POP1
EEF1B2 PSMD1 KCNE1 CLSPN PSMA4 MAPRE2 RRP9 ELP2 HBEGF DDX55 TRIM28 PJA1 DAD1 RGCC ERP44 SYVN1 TAF15 OPTC DYRK1A PARD6A IFNA13 CPSF6 NDUFA3 TPD52L2 CCDC88A
CCND3 COQ9 SPPL2A FKBP4 H3C1 ZCCHC24 PIK3R5 DLST ANAPC2 PSMA5 CLIP2 GCH1 CCNQ SOCS1 ST14 CD44 WDR3 ALDOA IFNW1 RAB11FIP1 DOCK10 CD63 ATP8A1 PTK6 ATF7IP
CA5B APOA1 RNF103 NSL1 DUS3L CAMSAP1 NCR1 TXN2 FGFBP2 ITM2A STRN4 PIGH ELF2 RBMX MYLK CFAP263 BPNT1 PIP4K2A ZBTB44 ACE ABI3 XPO7 SETD1A P2RY8 CDKN2AIP
MSL3 FCMR ARHGAP30 MPIG6B CHD9 PLEKHA5 SLC25A4 TOMM20 SLC7A1 MIF SLC4A1 NPLOC4 EIF4B ZNF581 PRIMPOL SRSF10 TLR2 AMBRA1 NOP14 F8 OASL TET2 TNIP1 PPFIBP2 ATRX
RSF1 KBTBD8 PAG1 SDR42E1 ZKSCAN4 F2 HUWE1 FAM169A CBFA2T3 PAX5 NSMCE1 KIF1B DBNL PFN1 MLH1 TMEM126B KCNJ2 DSC2 PATL1 TPM3 HAUS2 MYADM CEP170 SMARCA4 WRAP53
TJP2 FBRSL1 WDTC1 TP53I11 HM13 YWHAQ TLX1 SF1 ABCA6 PRDX3 STAMBP KNG1 GYPC GPSM1 TMED9 ACP2 LCN2 SERPING1 RAB30 RRP8 CTU2 KCNA3 PPCDC PTGS2 CCHCR1
CSF3R MTRES1 CTCF IRAK4 SAA4 NFATC3 GRB2 M1AP SERPIND1 CLDND1 ARHGAP5 RBM38 KCNAB2 CCL24 DPH2 WDR62 STRN3 ECPAS SLC9A1 H1-5 UBL4A RCOR1 NPM1 SDCBP ZNF20
SDHC AR CROCC CXCR3 SIPA1 KLC2 HP TNFSF11 IL4R GK LMO7 HPGDS IMMT CPSF4 UBE3A JUN SENP3 MRPS35 PCYOX1 ZHX1 UXS1 CHST7 UTP20 CDC37L1 ERG28
TDRD7 OSM HMGN3 MCM3 JMJD1C EBI3 F2RL3 COTL1 THOC1 PRMT3 HNRNPA3 PHF3 NDUFA2 ADPRM PTPRE RFX7 TACC3 UBE4A POLA1 WAS NRBP1 FAAP100 CBL MS4A6A TBC1D12
TMEM69 AP1S2 RAC2 CLMN ALAD HNRNPD STAM2 STRN SLC6A4 TIGAR ZC3H7B VIM PSME1 SCAMP2 EIF4H ARID4B DHPS H2AC20 KLF12 PTPN4 RIN2 LIN9 OTUD7B HSPE1 ATP6V0D1
APCS FAF2 PSEN1 RPS24 ZNF609 CD68 DYNC1I1 MAP2K1 AHNAK GCDH USP4 ST3GAL4 CHTF18 CCL3 SIRPB1 PHC1 CHCHD3 NUP188 TOR3A MMD CCL7 PDZD11 NUP98 SERPINA5 XRN1
MUCL3 RIC8B HLA-DQA1 CHMP2A ACP5 UBE2K TRAPPC3 MGAT1 HSP90B1 VPS26A POLR1C SIN3A SQSTM1 SACS CCDC9 KIF4A RARA JOSD2 UBE4B ZCCHC7 LYZ GSKIP HGFAC APMAP GOLT1B
SRPK2 ACTR3 STXBP5 GRM3 POU5F1 B2M SNX15 CEACAM3 HDAC3 H4C12 APOB H3C8 PEX1 CD69 TNFRSF13B AFF1 H4C13 JAK3 EGLN1 HRNR ZCRB1 SETD2 NUCKS1 ALOX15 ZNF213
OTUD4 PPIP5K2 H3C4 RINT1 ANKRD12 CENPU ZFP91 ZNF184 RACGAP1 USP9X EIF3B H3C7 FGFR1OP2 S1PR5 GPKOW PARG YIF1B DDR1 HCAR2 POU2F2 SERPINA3 PVR ZNF75CP MTREX CCDC61
ATRIP SNAPC4 HERC6 TRAPPC6A SPICE1 ADAP2 UBASH3A EIF4EBP1 CD9 SORL1 NRDC ADGRL1 EIF5B ATP5MF LGALS3BP KAT5 PPID MRGBP CRYBG1 NACA3P DOK3 FARP2 ATRAID APOL3 COA3
KIF22 ELP3 CCP110 EGR2 NFRKB ATR UBXN7 TOMM40 ASMTL IPO8 AUP1 BABAM1 SLC2A5 PHB1 KANSL3 ZBTB25 UVSSA GRIK3 HERC1 SLC12A7 TEX2 CNNM2 ZNF706 ARHGEF1 SMG6
NCOA6 SLC35F6 WDR75 AHSG LAMTOR1 TMEM230 PDIA6 USP16 SCYL3 TCOF1 EIF2B4 TJAP1 HHEX DAGLB ANXA3

Set: blood
1: The fluid that circulates in the heart, arteries, capillaries, and veins of a vertebrate animal carrying nourishment and oxygen to and bringing away waste products from all parts of the body. 2: A comparable fluid of an invertebrate. (BRENDA Tissue and Enzyme Source Ontology, BTO_0000089)
